# PTPMT1

Organism: Homo sapiens
Source: miEAA, NPInter mature

microRNAs (2):
hsa-miR-186-3p hsa-miR-744-3p
